Organism: Gallus gallus
Source: Gene Ontology annotations
Aspect: biological process
Evidence codes: TAS traceable author statement

Genes annotated directly (1):
- PRL (prolactin): involved in, TAS PMID:12535623; TAS PMID:7772235

GO term: negative regulation of luteinizing hormone secretion
Any process that stops, prevents, or reduces the frequency, rate or extent of the regulated release of luteinizing hormone.
Identifier: GO:0033685
Synonyms: down regulation of luteinizing hormone secretion; down-regulation of luteinizing hormone secretion; downregulation of luteinizing hormone secretion
Parent terms: is a negative regulation of gonadotropin secretion; is a regulation of luteinizing hormone secretion
Regulates: negatively regulates luteinizing hormone secretion
